Organism: Bos taurus
Source: Gene Ontology annotations
Aspect: molecular function
Evidence codes: IEA electronic annotation

Genes annotated directly (1):
- MGME1 (mitochondrial genome maintenance exonuclease 1): enables, IEA

Further genes annotated to more specific terms (6):
- EXO1 (exonuclease 1)
- TATDN3 (TatD DNase domain containing 3)
- POLG (DNA polymerase gamma, catalytic subunit)
- EXD2 (exonuclease 3'-5' domain containing 2)
- ISG20 (interferon stimulated exonuclease gene 20)
- EXO5 (exonuclease 5)

GO term: single-stranded DNA exodeoxyribonuclease activity
Catalysis of the sequential cleavage of mononucleotides from a free 5' or 3' terminus of a single-stranded DNA molecule.
Identifier: GO:0008297
Parent terms: is a DNA exonuclease activity, producing 5'-phosphomonoesters
Child terms with annotated genes: single-stranded DNA 3'-5' DNA exonuclease activity (4); single-stranded DNA 5'-3' DNA exonuclease activity (2)
